# Small Cell Lung Carcinoma

Organism: Homo sapiens
Source: miEAA, MNDR precursor

microRNAs (12):
hsa-mir-1184-1, hsa-mir-124-2, hsa-mir-124-3, hsa-mir-151a, hsa-mir-1972-1, hsa-mir-203a, hsa-mir-371a, hsa-mir-451a, hsa-mir-486-1, hsa-mir-509-1, hsa-mir-663a, hsa-mir-664a
